Organism: Homo sapiens
Source: Enrichr library Elsevier Pathway Collection
Set type: genes taking part in a curated pathway
Resource: http://www.transgene.ru/disease-pathways/

Genes (10):
AGO2, DGCR8, DICER1, DROSHA, FMR1, PRKRA, RAN, TARBP2, TNRC6A, XPO5

Gene list: RNA Gene Silencing
